Gene list: PRKCZ
Species: Homo sapiens
Database: Enrichr library BioPlex 2017
Set type: proteins that physically interact with the named protein or belong to its complex
Resource: http://bioplex.hms.harvard.edu/

Genes (11):
LLGL2, PARD6A, PARD6B, TRIM41, SQSTM1, WWC1, CDC42BPB, NIPSNAP2, LLGL1, PRKCI, PARD6G
